Organism: Homo sapiens
Source: miEAA, GO Annotations indirect mature

microRNAs (2):
hsa-let-7c-5p, hsa-miR-484

microRNA set: RNA polymerase III core binding (GO:0000994)
